# Schwann cell - Heart

Organism: Homo sapiens
Source: Enrichr library HuBMAP ASCTplusB augmented 2022
Set type: marker genes of a cell type
Resource: https://hubmapconsortium.github.io/ccf-asct-reporter/

Genes (101):
ACSS1, ADCY1, AMIGO1, ANO1, AOC3, APCDD1, AQP1, ARHGAP4, C1orf226, CA2, CABP1, CACNA1H, CAMK2B, CAND2, CARNS1, CDH19, CDH23, CDK18, CHADL, CHKB-CPT1B, CHRD, CILP, CKB, CMKLR1, COLGALT2,
COXFA4L2, CPLX1, EEF1A2, EFCC1, EFHD1, ELFN1, EMILIN3, FOXD3, FRZB, FXYD1, FXYD6, GAS7, GFRA2, GFRA3, GIMAP6, GIMAP8, GJA4, GNG7, GPR27, GRIK3, GSN, GUCY1B1, HDAC11, HEYL, HSPA12B,
HSPB2-C11orf52, INSYN1, ITGA7, ITGB4, ITM2A, KCNJ12, KCNQ4, KIF26A, KLF15, LGI4, LMTK1, MCF2L, MPP2, NT5M, PCDHB15, PCDHB4, PDE9A, PDZD4, PGM5, PLIN4, PLP1, PPP1R3F, PROB1, PTP4A3, RASD2,
RASGEF1C, RASL12, RRAGD, SCN4B, SEMA3B, SHC2, SMOC2, SNTA1, SOX10, SPSB4, SPTBN4, SRPK3, STUM, TCF15, THBS4, TLE2, TMEM143, TMEM176A, TMEM74B, TNXB, TPPP, UCN, VTN, VWA7, WNT11,
ZNF219
